Organism: Pseudomonas aeruginosa PAO1
Source: iModulonDB, dataset precise411
Method: independent component analysis of an RNA expression compendium
Expression variance explained: 0.38%

Member genes:
- PA1168: hypothetical protein
- PA1169: arachidonate 15-lipoxygenase [Inorganic ion transport and metabolism]
- PA4139: hypothetical protein
- PA4140: hypothetical protein [Energy production and conversion]
- PA4141: hypothetical protein
- PA4142: secretion protein [Cell wall/membrane/envelope biogenesis]

iModulon: Uncharacterized-13 iModulon
Category: Uncharacterized
